HNF4A (hepatocyte nuclear factor 4 alpha)
Homo sapiens, ChEA3 tissue library, skin

Content: genes co-expressed with the factor in samples of this tissue

Co-expressed genes (300):
HNF1A, UGT1A9, PLA2G12B, APOA1, LYZL6, AGT, FOXA3, HABP2, VTN, SLC6A13, PRODH2, PKD2L1, GSTA10P, FGL1, SLC2A2, SERPINC1, IGFBP1, ABCB1, IHH, SERPINA1, GSTA2, AKR7A3, EPS8L3, XPNPEP2, CYP2A6,
APOC3, ERICH4, ALDOB, LBP, DIO1, GBA3, SLC17A3, HGD, FGB, URAD, FGA, CREB3L3, UGT1A2P, C11orf86, TMIGD1, RIPPLY1, PPBPP2, FATE1, AQP8, IGSF23, NR0B2, TM4SF4, HAO1, OTOGL, MTTP,
CLLU1-AS1, BTN1A1, RP11-40A7.2, HP, SMLR1, SUSD2, CLRN2, CLDN2, AGXT2, APOM, ANO2, ABCC2, CEACAM18, HPD, SOFU1, CTD-2008P7.6, SLC3A1, CNGA3, RBP4, SERPINA6, NTAN1P3, ITIH2, ACE2, TRPV5, NIP7P2,
TMEM252, TMEM207, DIRC3, SPANXN3, UGT1A1, AC093698.4, A1CF, LL22NC03-24A12.9, AQP7P2, SCN3A, TM4SF18, HKDC1, CRIPTOP7, ENTPD5, TMIGD3, AOX1, HMOX1, AKAP12, SNTB1, SLC2A14, NAT2, GLYATL1, FABP1, CYP2A7, NR1H4,
IGF2R, OR5B19P, C1GALT1P2, OR7E14P, SPX, CTB-161J7.2, ULBP3, CLTRN, PCK1, RP11-815D16.1, TMEM174, ACSL5, CALCA, GAS2L1P1, LRRC31, APOB, ENTPD7, NHERF4, EFHD1, AQP7P4, CLRN3, TRIM49D2, AC009014.3, TMEM82, GLRA4,
UOX, OXT, FER1L6, ACAA1, KCNJ16, APOA2, CP, TMT1B, SPMAP2, RP11-707E21.1, PLEKHB2, TFPI2, AHCYL1, SLC13A2, ASB5, MT1G, RTL9, AFM, CRP, SLC51B, RP11-103C3.2, BPIFA2, NNMT, WEE2, PANX3,
DPP4, SLC1A1, DNM1P17, AC005077.14, PPP2CB, APOA4, F2RL1, PRAMEF2, GOLGA8F, A4GNT, ARSB, NDUFA5P8, UGT1A7, RP11-340M11.1, ANGPTL4, LYRM1, FEV, GGTA2P, RP5-991C6.2, C1orf115, FAM220CP, SLC23A1, RP11-407P15.2, NDUFS5P4, CFAP65,
TGFBR2, COX6A1P2, RPL23AP76, OIT3, DRGX, RP4-663N10.2, TEP1, ABLIM3, GLP2R, SLC22A7, SLC17A2, APOL5, LDHAP4, MT1H, TEX11, SLC38A3, GALR2, RP11-72K17.2, BRINP2, GAS2L1P2, MEIOB, TINAG, MIA2, STOM, GJA10,
ABHD14A-ACY1, PLGLB2, STIM1, EFL1, C1DP5, PDE11A, CTD-2045M21.1, TM4SF20, SLC12A6, SGMS2, PDZK1, PGC, NPC1, KRTAP3-4P, STRADB, URAHP, VN1R48P, RP11-326A19.5, FILIP1, PLCE1, ABHD2, ADPRHL1, GALC, LPIN2, JCAD,
OR9L1P, GS1-304P7.2, TAF13, PALM2AKAP2, SLC39A12, C8G, TRBV12-2, GPC6, NPC2, SULT1C2, LIPH, CDC50A, PSME4, RP11-56M3.1, SERPINI1, FBXO47, AKR1B10, ADAM9, MUC17, LPP, OFD1P12Y, ALCAM, C4B, CYP2AC1P, PLEKHA8,
LRRC37A12P, SEMA7A, CALR4P, G6PC1, DIAPH1, SULT6B1, TATDN2P3, LEPROT, OR9A2, NCR3LG1, TMEM41A, HIGD1A, GHRH, CEACAM21, IGKV1OR2-1, TLR4, LY75-CD302, LRP10, NACC2, SEMA4G, FGG, APBB2, GSR, SLC17A5, C5,
SLC46A1, VIP, PAGE4, FLNC, RP11-401F2.2, HRG, RNF186, NAT8, IL13RA1, SLC6A12, TLCD4, OLAH, OR5H6, TMBIM6, OSMR, C8A, MUC3A, AF238380.8, AC010970.2, IL6ST, RP11-359P18.6, ITGA5, PHF8, RP2, SEC14L2
